Set: PMC3680531-cc-12-1510-s01.pdf-20-ZNF655 ZNF655
Species: Homo sapiens
Database: Enrichr library Rummagene transcription factors
Study: PMC3680531
Set type: gene sets mined from supplementary tables of open-access papers
Resource: https://rummagene.com/

Genes (42):
- TBC1D17 (TBC1 domain family member 17)
- SCAI (suppressor of cancer cell invasion)
- PAIP1 (poly(A) binding protein interacting protein 1)
- MTMR1 (myotubularin related protein 1)
- RSL1D1 (ribosomal L1 domain containing 1)
- BACE1 (beta-secretase 1)
- UBE4A (ubiquitination factor E4A)
- POLI (DNA polymerase iota)
- KCTD10 (potassium channel tetramerization domain containing 10)
- VWA8 (von Willebrand factor A domain containing 8)
- COX10 (cytochrome c oxidase assembly factor heme A:farnesyltransferase COX10)
- APH1A (aph-1A gamma-secretase subunit)
- SCFD2 (sec1 family domain containing 2)
- PGD (phosphogluconate dehydrogenase)
- LYPLAL1 (lysophospholipase like 1)
- UBFD1 (ubiquitin family domain containing 1)
- EGR2 (early growth response 2)
- SLC22A1 (solute carrier family 22 member 1)
- CD2BP2 (CD2 cytoplasmic tail binding protein 2)
- CWC15 (CWC15 spliceosome associated protein)
- ZNF22 (zinc finger protein 22)
- FLVCR2 (FLVCR choline and putative heme transporter 2)
- NDFIP1 (Nedd4 family interacting protein 1)
- PDLIM1 (PDZ and LIM domain 1)
- ARHGEF6 (Rac/Cdc42 guanine nucleotide exchange factor 6)
- RNF41 (ring finger protein 41)
- CD3D (CD3 delta subunit of T-cell receptor complex)
- ASPHD2 (aspartate beta-hydroxylase domain containing 2)
- GGN (gametogenetin)
- AGTPBP1 (ATP/GTP binding carboxypeptidase 1)
- PPP3CA (protein phosphatase 3 catalytic subunit alpha)
- CTSC (cathepsin C)
- ZBTB6 (zinc finger and BTB domain containing 6)
- LRRC8A (leucine rich repeat containing 8 VRAC subunit A)
- TKT (transketolase)
- PLPP5 (phospholipid phosphatase 5)
- PHF20L1 (PHD finger protein 20 like 1)
- GSKIP (GSK3B interacting protein)
- ACO2 (aconitase 2)
- PCNX2 (pecanex 2)
- CLYBL (citramalyl-CoA lyase)
- TNKS (tankyrase)
